# ossification involved in bone remodeling

Organism: Danio rerio
Source: Gene Ontology annotations
Aspect: biological process
Evidence codes: IMP mutant phenotype

The formation or growth of bone or of a bony substance, or the conversion of fibrous tissue or of cartilage into bone, involved in response to injury or other physical, physiological or environmental stress stimuli.

Genes annotated directly (1):
- il11ra (interleukin 11 receptor subunit alpha): acts upstream of or within, IMP PMID:38736327

Identifier: GO:0043932
Synonyms: ossification involved in bone remodelling
Parent terms: is a ossification; part of bone remodeling
